Compounds and their targets, DrugCentral
Organism: Gorilla gorilla gorilla

sumatriptan: 5-hydroxytryptamine receptor 1B (HTR1B; pKi 8.19; gpcr)
